Organism: Homo sapiens
Source: ChEA3 tissue library, endocrine glands
Content: genes co-expressed with the factor in samples of this tissue

Co-expressed genes (300):
MCM4, SHCBP1, SKA3, UHRF1, NYX, NKX2-5, GBX2, ZWINT, KRT81, MKI67, NCAPH, TCF19, ZIC2, WNT10B, DHFR, FEN1, SLC7A5, CTB-60B18.15, CEP55, IRAK1, LY6K, KIFC1, ANLN, RP11-381E24.1, BCO1,
FOXM1, KIF18B, TAS2R2, TUBA1C, AC013444.1, ZNF488, LMNB2, MGAT5B, RHBDL3, PAX2, FOSL1, CNN2P1, COTL1, TYMS, KIF11, B4GALNT1, CDCA5, DNMT1, MYH16, CDCA8, TPX2, ALX4, SMC4, RP11-564D11.3, SLC17A3,
RAD54B, WWTR1, PARP1P1, RACGAP1, ELFN2, FANCI, POP1, HNF1B, NCAPD2, TFDP1, TACC3, ACTL8, BTBD16, SNX18P7, NCAPG, GPR45, MCM2, CCNA2, SACK1D, NCEH1, ARHGAP11A, MTFR2, PKN3, CES1P2, NOLC1,
RP5-903E17.2, RAD51AP1, SLCO1B1, KIF4A, GALNT14, WNT7B, MCM6, JPT2, HSP90AA1, CGB8, TM4SF19-DYNLT2B, CDCA7, KPNB1, CIP2A, PAICS, ANKRD33B, ECT2, CDKN2A, CATSPERQ, EXO1, AC125634.1, ABCA12, ESPL1, SAPCD2, CHAF1A,
ERCC6L, NUP188, MYBL1, PCNA, GNRHR2P1, CDC6, TFAP2A, PLEC, RRAS2, TMPO, CSE1L, TM4SF18, NPM1, ENO1, PLK1, NXPH2, PHF19, CDCA4, RP11-318K12.1, CALB2, RP13-644M16.1, MCM3, CDC45, RP11-356M20.1, CDCA2,
LRRN4, GOLGA8UP, S1PR5, DDX21, TOP2A, HJURP, RP13-685P2.7, CH17-296N19.1, KIF23, PABPC1, EIF5A, MSANTD3, TNFRSF11A, TOMM40, PLK4, H2AX, HSPA8, ALPK2, RP11-989E6.13, RP11-1166P10.1, GINS1, CENPM, PTDSS1, NIBAN1, ALYREF,
CNIH2, TIMELESS, TUBB, CCT3, RP11-805F19.4, ADAMTS3, SERTAD4, E2F8, UCK2, FIGNL1, LBR, PRKDC, AC114776.1, IPO4, IPO9, RP11-697E2.6, DHFRP1, CENPF, KIF14, TSPY5P, NCAPG2, FAM81A, H2AC3P, RRS1, KIF2C,
RP11-49I11.3, DSCC1, APOBEC3B, MELK, POLR3G, SPAG5, RP13-644M16.5, BOP1, FLNA, PKM, RGS20, IGSF23, WDR5, RP11-101E3.5, EIF3B, BNIP3P11, INCENP, ERCC2, PRR11, BTG4, KHSRP, TSR1, RP11-125O5.2, HAVCR1, TEDC2,
OR1F1, FJX1, YBX1, LFNG, TPM3, NSD2, CARM1, CAD, METAP1, B3GALT5, LMNB1, RP11-125H8.1, POLD1, CENPU, UBASH3B, SSR3, CBX2, POLQ, AC016292.3, AC005363.9, AC006026.9, MCM10, TUBA1B, AURKA, TTK,
RPS2P5, MRTO4, TGS1, RP11-40F6.1, TICRR, RP11-424C20.2, USP1, GGH, TRNP1, TMPOP2, RRM2, PLK2, KRT85, NECTIN1, CSPG5, AC005077.14, TLL2, DEPDC1B, DHX9, LOXL2, ROPN1L, RAD54L, AC007325.3, AC023491.1, IQGAP3,
ASPM, TONSL, CIMIP2C, UGT2B7, TOR4A, KIF20A, URB2, ARL4C, ARMC1, KIRREL1, CACYBP, PSMD2, RP4-576H24.4, CH507-236L23.2, CH507-338C24.2, PSRC1, HKDC1, RP11-49I11.2, TPT1P5, MAD2L1, SRM, RECQL4, S100A2, TRIM55, TOPBP1,
S100A3, GUCA1C, RP11-815J4.7, MCM5, PTBP1, ASAP1, PGAM1, NUCLEOLIN, MTHFD2, RP11-573D15.1, AC243687.1, IKBIP, OR2AG2, KIF15, FOXF2, SLC7A1, CPNE7, CCNE2, DDX18, SRPK1, AC004069.1, KCNMA1, CKS1BP7, RP11-411B10.8, PRC1

Transcription factor: MYBL2 (MYB proto-oncogene like 2)
